GO term: bHLH transcription factor binding
Species: Sus scrofa
Database: Gene Ontology annotations
Description: Binding to a basic Helix-Loop-Helix (bHLH) superfamily of transcription factors, important regulatory components in transcriptional networks of many developmental pathways.
Identifier: GO:0043425
Parent terms: is a DNA-binding transcription factor binding
Child terms with annotated genes: MRF binding (5)
Aspect: molecular function
Evidence codes: IEA electronic annotation; ISS sequence or structural similarity

Genes annotated directly (1):
- MYOD1 (myogenic differentiation 1): enables, IEA; ISS

Genes annotated directly: enables, IEA (17):
MAP3K10 ISL1 BHLHE40 NCAPG2 TWIST1 FOXH1 TCF3 BHLHE41 TCF21 TCF12 HAND1 ASCL2 LMO2 TCF15 ASCL1 USF2 ID3

Further genes annotated to more specific terms (3):
CREBBP, KDM1A, KLF5
